Organism: Mus musculus
Source: Enrichr library TargetScan microRNA 2017
Set type: predicted targets of a microRNA
Resource: http://www.targetscan.org/

Genes (392):
Eif4e3 Pou3f2 Septin5 Clasp1 Lbr Bach2 Pde11a Usp7 Tradd Wipf2 Fam20b SCD5 Atp9a Matcap1 Aff4 Nsd1 Bdkrb2 Ppp1r10 Ptgdr Gal3st3 Srprb Camkk1 Vti1a Lynx1 LGALS7B
Inpp5a RABL2B Nrarp Bbs1 Sema7a Dip2c Ppargc1a Capn5 BAGE2 Ncoa3 Ssh1 Vash1 Clmn Plxdc2 Gpr26 Rrp15 C15ORF52 Ntsr1 Epdr1 Tmtc2 Git2 Lin28a Ss18 Batf Vps36
Syndig1l Grpel1 Cd2ap Tent4b Rom1 Repin1 Pard3b Tcf21 Mcat Cngb1 Dcaf8 Bcl11a Irs2 Gfra1 B3gat1 Acvr2b Gprc5b TMEM189-UBE2V1 Grem1 Ddost Awat1 Mycl Rbfox1 Dapk1 Mtfmt
Amd1 Mcu Arhgap23 Ppp1r12b Cyp26b1 Rhcg Ppcs Anxa6 Rab15 Rad18 Scube3 C10ORF55 Rbm24 Lmln Marchf2 BAGE5 Prkch Cttnbp2nl Mtx3 Synrg N4bp2 Tor1aip2 Usp48 Bsn Spock2
Rexo4 Tbx5 Gpank1 Ptpn3 Xirp1 Megf10 Macf1 Hoxb8 Fermt2 Xpr1 Pla2r1 Ntng2 Ntrk2 Taok2 Pgap3 Sh3rf1 C1QTNF8 Zfp553 Hk1 En1 Ece1 Cnot6l Auts2 Rpl22 Lgmn
Nipsnap3b Ttc7 Rgs6 Igf2r C18ORF25 Mucl3 Snx18 Spire1 Jph1 Vegfa Akap10 Nrp1 Aifm2 Galnt11 Itga2 Kif21b Zfp36l2 Rassf8 Bcat2 Slurp1 Trim13 Pygo2 Stxbp5l Cdk6 Cacng7
Sec24c Slc2a4 Rgma Mms22l Dym Pef1 Zdhhc21 Rab3gap2 Ankrd33b BAGE3 Pkp3 Dcc Slc25a1 Smpd3 Enah Nfat5 Ptgfrn C1s1 Slitrk5 Chrna1 Iglon5 Ankrd13b Stn1 Npr3 Mafk
Tlk2 Phactr4 Tob2 Syngr1 Dlgap1 Ndst1 Gadd45b Gpc1 Taok1 Pclo Sstr1 Kctd6 Gosr1 Nt5c3 Tyw3 Ip6k1 Shank3 Kremen1 Chmp2b Pds5a Szrd1 Anks1b Faim2 Polr2a Il17ra
Arfgap3 Tssk6 Baiap2l1 Exoc3l4 Mfsd1 Tmx2 Ing3 Med9 Pcyt1b SMIM21 Irf4 Sema3d Zbtb22 ZNF197 Ticam1 Rabl2 Mlx Tsga13 Zic1 Ndor1 Pou6f1 Ccn1 E2f3 Kcmf1 Foxl1
Rnf150 Stard8 Ino80 AQP10 Zfp41 Foxp4 Psen1 B3galt4 Atxn7l3b Fam163a Myh9 Nrip2 Nudt19 Slc35f2 Bbs4 Thy1 Lgals7 Pitpnm3 Ski Nin Chchd4 Paip2b Pkm Sfmbt2 TVP23C
Grk3 Cep135 Amigo1 Zscan2 Tnrc6b Slc10a4 LINC01600 Cnn3 Klhl29 Mrc2 Ulk1 Cdk8 Gpr161 Gna13 Flt4 Slc15a2 BAGE4 Ephb2 C22ORF23 Nos1ap Gpr156 Myo1e Arhgap44 Slc5a6 Gfod1
Fnbp1l Shisal1 Dock5 Six2 Dmrta2 Cnnm3 Sdr42e1 Mocs1 Nfix Rsu1 Mcfd2 Ppargc1b Rbm38 Cyb561d1 Ifnlr1 Fam43a Slc1a1 Dnah11 Nt5dc3 Cbln1 Ttll4 Paqr7 Pbx2 Tmem63c Rpl31
Casz1 Fam91a1 Gabrb2 Commd3 Zfp618 Arhgap26 Ca5b Abtb2 Ube2v1 Prmt6 Rbm20 Dtx1 Arhgdia Rgs9bp Tmem163 Abcg8 Tmem50b Hipk2 Mcf2l Top1 Ahctf1 Klhdc10 Slc38a1 Kit C10ORF76
Rnf20 Tm4sf1 Cntn3 Lrp8 Mturn Mapk10 Homez Sirpa C1ORF146 Zbtb7b Pgbd5 Mtg1 Commd7 Keap1 Ttc23l Cpeb3 Zfp385b Gas2l1 Grp Ier5l Rspo1 Best3 Efna2 Trpm7 Tmem41a
Zxdb Necab1 Rabgef1 Nsl1 Nipa1 Josd1 Nav3 Ubac2 Tmem109 Klhl18 Arhgap39 Rbm22 Pgrmc2 Mapk14 Igdcc4 Lsm14b Ap2b1 Wscd1 Pax5 Grip2 Aqp2 Tnk2 Zbtb34 Med28 Chrna3
Cep63 Vps13c Ntm Spryd3 Plekhg3 Yipf6 Ank Lrp6 Mark1 Tfcp2 Galc Kctd12 Wdr81 Rnd1 Lrrc10 Frs2 Svop

Gene list: mmu-miR-1249
